Organism: Schizosaccharomyces pombe
Source: PomBase single-locus phenotype annotations

Genes whose perturbation gives this phenotype (1):
- gms1: gms1delta (deletion, Substance quantification) PMID:9125114

Further genes annotated to more specific terms (1):
nhe1

Phenotype: decreased transporter activity
A molecular function phenotype in which the observed rate of a specified transporter activity is decreased.
Identifier: FYPO:0002118
Synonyms: reduced transporter activity
Parent terms: is a abnormal transmembrane transporter activity
Child terms with annotated genes: decreased sodium:hydrogen antiporter activity (1)
